Organism: Homo sapiens
Source: GTRD 20.06 (part 1 of 2)
Method: at least one ChIP-seq meta-cluster of the factor in the promoter, -1000 to +100 bp from the transcription start site

Bound genes (4236):
HPS5, ENSG00000272081, GNB4, NPAS1, RASA1, PTEN, TREX1, AL162171.1, SLC45A4, TM2D3, ENSG00000272438, MEX3B, PIGR, SRSF8, GOLGA1, LRSAM1, SRRM2-AS1, ZNF485, PDXDC2P-NPIPB14P, TRAPPC9, ME3, MTAP, CENPU, AFG3L1P, GID8,
TMEM42, ZNF142, NUP98, CAPRIN2, KANSL1, GNAS, NXF1, ENSG00000184414, RPS2, PALLD, SZRD1, CHCT1, MDC1, TDRKH-AS1, LYSMD4, GUSB, PPP5D1P, INSIG1, H2BC4, VPS72, SETD6, MYLIP, PMEPA1, MIRLET7IHG, SLC25A34,
BCAS4, PRRG2, TUBB4B, NEIL1, DDX19A-DT, ENTPD2, ZNF276, TOR4A, THAP3, KATNBL1, CCPG1, BRD2, DIO2-AS1, EXD3, NFE2L2, UACA, H2AC15, IARS2, CENPA, UBE4B, U2AF2, HMGCL, KIF14, SIRT7, ENSG00000249740,
NKIRAS1, ENSG00000273217, ENSG00000242242, ETV3, DNAH2, SEPHS1, RUFY1, HYAL3, CITED2, ENSG00000279075, SLMAP, RO60, AIMP1, HELB, GLOD4, ENSG00000246560, TRIOBP, LIFR-AS1, ENSG00000256030, RTCA, GEMIN7, KCTD11, NFIL3, IDH1, ABCA2,
KDM3A, SF3A2, ENSG00000279576, EPS8L2, CDC73, ENSG00000249673, REPS1, MRPL49, KRT7, WWC1, PIGV, ENSG00000258457, HDAC7, RNASEH1-DT, PARP16, AC233992.3, NBPF1, DDX50, ENSG00000254692, LOC124906712, NECTIN3, DNAJB1, ABCD4, NKRF, TTC3,
MLXIPL, SMTN, CELF6, BX323046.1, LYSET, FDFT1, MRPL44, DVL1, PALS1, SS18, PSCA, AARSD1, RBBP4, AGPS, RORA-AS1, CAMK1, ISOC2, CMC2, ENSG00000270419, SPNS2, RNF115, TRABD-AS1, CFAP43, TTC21A, RGMB,
SULT6B1, SELENOM, FLCN, ENSG00000267110, Z98752.4, PTGES2-DT, BLOC1S2, CDCA5, ENSG00000272277, CYB561D1, SNORA50C, HMGB1, LOC101929566, LINC00163, RPS3, MANF, BRD10, SPIRE2, DRC10, SEC11A, RIC1, CDC37L1, UBTF, C1orf53, PTGS1,
ZNF337, YTHDF2, ANGEL2, MIR4479, LOC100996660, MET, AL080276.2, DDX39B-AS1, LOC124904154, NDUFV2, POLR3D, PLD6, PSMD14-DT, TOB1-AS1, PEX16, MN1, RPS26, UGDH, SLC38A2, ENSG00000278050, MLF2, WDR36, ENSG00000272086, AC012676.1, FAM124A,
SETBP1-DT, PDIA4, PBX3, CCDC71, CAD, AL158152.2, TCP1, ENSG00000258924, ANP32B, PI4KB, ATP5F1B, GEN1, AC126763.1, PRKG1-AS1, AKIRIN2, SLC38A2-AS1, ENSG00000227543, H2BC6, ENSG00000273004, MKS1, ZC3H12A, RPAP2, WFIKKN1, ME1, ENSG00000221990,
ZNF232, PIP5KL1, GMNN, TGFBR1, MARCHF6, SLC25A33, ENSG00000277108, PPFIA1, MKNK2, ARHGAP45, TMSB4X, SPHK2, MARK4, SLC38A10, ZFAND3-DT, MIR5689HG, PPP1R35-AS1, SAAL1, PLEKHA8P1, MRPS34, ZNF580, AMDHD2, RC3H1, ZNF592, SEL1L,
ENSG00000265690, LIPT2-AS1, SNORA78, SCAND1, MC1R, AC079305.1, CLIC4, GGA3, PRELID1, MIR4470, PURA, ENSG00000260729, REEP5, NR6A1, ENSG00000267140, KLLN, FDXR, CDC6, FGF18, WDR70, SMAD2, ARHGEF28, NYAP1, TUBB2A, ZNF767P,
ACAA1, TLNRD1, HSPD1, FZD2, SLC25A13, IMPDH2, E4F1, ENSG00000237945, AGFG1, PIGC, DGCR8, IL4R, UBP1, KMT2C, BBLN, ZC3H14, MAP4K1, CNIH2, SLC35A3, TMEM50B, CEMIP2, DMAP1, KMT2A, PITPNM1, CFAP210,
NUP188, FAAP20, ENSG00000223635, INTS15, GMIP, HNRNPA1, MTERF3, CLCN7, REPIN1, SLC25A10, PDP1, TENT4A, SELENOS, VGF, TPCN1, MAPK15, CRTC3, ARHGAP29-AS1, MAPK1IP1L, NDRG3, LOC124905134, PTPRA, ZBTB1, RPL13A, RNASE11,
MTHFD2L, PIERCE2, RNFT1-DT, OTX1, PSMD2, GMEB2, SS18L1, BAG5, TMCC1, CREB3, ENSG00000283590, WAPL, CCDC7, WDR45, ENSG00000246334, UBL5, ENSG00000238287, TRUB1, IFRD2, RSRP1, ZBED8, KRIT1, MRM2, DNAJC25, PARK7,
PCOLCE, PPP1R14B, SPACA9, CCDC92B, ENSG00000230415, PRKAR1A, METTL2A, KIAA0513, PRMT3, DNASE1L1, SNORD61, LRRC37A3, CELF1, PDIA5, PDSS1, PPIF, CKS2, EFCAB7, DRG2, ENSG00000257327, ENSG00000258101, CARM1, LRRC1, SLF2, RRP9,
MED22, ENSG00000226200, DUT-AS1, CAVIN3, ROCK2, WDR11, SEC23A, SOD2, FAM53A, TMPRSS9, GGH, KRAS, CHTF8, AC211476.2, CDC34, HERPUD1, ENSG00000269038, ENSG00000257433, OSER1-DT, HEXB, FBXL8, HSPA9, MIR378D2HG, GDE1, PIM1,
MARVELD2, RHOB, PSMG2, RMP64, MRPS28, LATS2, MCL1, PDE8A, ACTR2, ENSG00000283321, COG1, RPL10, SPAG4, RAB22A, MIR5695, HLX, ENSG00000259685, DTWD1, LOC101927702, ENSG00000204791, MCRIP2, GOLIM4, NOS1AP, USP39, ENSG00000224861,
PPP2R2A, PPP1R3C, AC139530.1, TEX10, LINC00240, ZNF517, BPHL, CRLF1, HINT1, H2BC8, NDUFS3, RPS20, H2BC18, AL021878.2, PTPN1, MMAB, HNRNPH3, YTHDF1, HOMER3, GRAMD2B, ZFAND5, GALNT10, CUL7, ENSG00000238290, DKC1,
DPYSL2, MIB1, GAPDH, PMF1, CNOT12, ATP6V1C1, GPR176, NOTCH1, SNORD60, RAP2A, HIPK1-AS1, EXOSC7, EPHB4, RPL28, CANX, MRPL4, FLII, PTCH1, HERC6, AFMID, C2orf42, RYK, TSLIG1, TM7SF2, ZBTB24,
Z69720.1, DNAH14, ENTR1, CLTC, MESP1, MED13L, TGFBR3L, KCTD3, ARPC5L, RNF216P1, SLC39A3, RPS6KC1, HP1BP3, LDHB, DDX52, PLEKHA2, TLCD1, NUP88, HNRNPH1, VPS52, AC142472.1, SWT1, MRPL53, ACY1, ENSG00000281348,
HNRNPL, ZMIZ2, C6orf62, ENSG00000277142, EIF3K, EEIG1, CYREN, HSPA5-DT, RNF144A, SMC3, PDXDC1, PRPF39-DT, H3C10, AL121944.1, PDCD6, AF038458.2, ENSG00000258017, MST1R, INTS10, AC010198.1, PHF1, SYNGR3, PSMA5, NR1D2, TTI2,
SLC38A12, CT62, R3HCC1, SPART, HGH1, ENSG00000283675, IMMP2L, MNT, NUP62, SUPT5H, NDUFA12, ENSG00000203321, ENSG00000263884, SIPA1, FTL, ATP5MJ, ENSG00000176912, ENSG00000262099, ELFN1-AS1, BSCL2, UBE2D1, RCCD1, FBXL16, AL109811.4, PPP1R35,
FBXO31, ENSG00000223725, CAMLG, AP2M1, AJUBA, UCHL5, MSL1, ARID1A, CBR3-AS1, WTAP, MSH6, KNOP1, IDE, EIF2D, MIR194-2HG, KHNYN, PAFAH1B1, RHOT1, HNRNPDL, TAOK2, PTP4A2, ENSG00000235594, ENSG00000283352, LIFR, SLC16A3,
MXD1, EIF4G1, ENSG00000232065, ENSG00000261431, MSRB3, HDHD2, STAG1-DT, TFPI2, RTEL1, CCNA2, ZNF106, SOCS3, ATG9B, CCT7, FAM131C, PM20D2, DPH1, ALKBH5, MIR3153, SNORA14B, C21orf58, H2BC5, SRD5A3, LOC115308161, RNF149,
ZBTB40, FGFR1, KLHL36, FSCN1, DPH7, BTG1, YWHAH, DMWD, NCBP3, POLDIP3, TRAPPC12, RBBP5, ZNF764, IBA57-DT, SEMA4B, MIR3143, CHN2, ENSG00000259132, NSA2, RSRC1, SF3A1, TBL1XR1, MIR93, WAC, LCAT,
ENSG00000215154, AL161669.3, ATF5, AC007686.3, AC009403.2, SOX2-OT, MAP3K3, ABHD14B, S100A2, MTF2, CLK3, PPM1H, TRIM69, DDX39B, ENPP3, AKAP8, PIGP, H2AC6, BICD1, CORO1B, SLC16A1, IFRD1, TSPAN3, MBOAT2, SPIN1,
AL049870.3, KPNA1, DNAJC10, LARP1, KIF22, HNRNPD, PFKP, POR, WARS1, ENSG00000259060, ENSG00000272269, RBM25, CSRNP2, CHML, AHNAK, ZFYVE9, BRIX1, TMX4, CARMIL2, SPACA6, RNVU1-21, ZNF397, ARHGDIA, FAM50B, TMEM132A,
UQCRH, TECR, VAV2, FADS2, CSGALNACT1, LINC02361, SPPL2B, CFL1, GPHN, PSMB8-AS1, MIRLET7I, PPM1B, NT5DC2, SETD4, PITPNC1, SFMBT1, PTK2, KPNB1, CCR10, ENSG00000229947, HMGN1, PPP1R15A, CDC7, RNF170, H2BC7,
MUL1, FBXO43, PRDM11, RPS14, TCF12, PPP4R3A, SCO1, LINC01970, LOC101929609, ENSG00000260081, RELA, RBM34, OSMR, LATS1, NTHL1, KRABD2, LITATS1, TOB2, ENSG00000231770, DSN1, ENTPD5, PRKAB2, PRSS23, DSTYK, ILF3-DT,
EXO5, CALML4, AC134349.1, NTRK1, PPP1R10, PACS1, FAM24B, SNX17, CREB1, OSBPL9, PABIR1, PGM1, SESN2, C19orf53, ENSG00000280530, PTGR3, TAF4, ZNF747-DT, HEXIM2, GLCCI1, IDH3B, ANKHD1, AHSA2P, JUN, DBF4,
ZKSCAN2, ENSG00000259826, NR2F6, TMEM63B, MRPL40, QKI, MISP3, TEDC1, THUMPD1, ENSG00000245904, PHF23, KIF5B, AL139412.1, PIM3, REV3L, SPATS2L, MIR4500HG, RPL7, PHTF2, VCP, AC243585.2, SOX9, COLGALT1, NCS1, PSMD14,
RELB, AC087392.5, ENSG00000256108, GDA, MAP3K21, ODR4, Y_RNA, ZFPL1, ENSG00000272657, SLC35A2, MST1, UBE2V2, ENSG00000251131, TIMM44, TMBIM4, NBEAL2, SLC30A1, MIR3678, AC021016.3, KREMEN2, RANBP6, AC006449.6, POLR3C, SNU13, MAN1A2,
CEP83, LRRC14, ARPC1B, SHROOM3, ALDOA, ENSG00000223745, SLC9A1, DNMT1, UAP1L1, STAT5B, CEBPZOS, NAA20, SNORD84, EMC9, PLK2, VAMP4, RAD23B, DNAJC30, ENSG00000260018, AL358933.1, CALM3, CSTF2, TM2D2, BBC3, GFM2,
ENSG00000248925, H2BC26, ANTKMT, MASCRNA, FUT4, MAPK9, AP001178.1, WDR6, TMEM62, HILPDA, ZNF3, LINC02846, CSRNP1, RPS5, DGKZ, PRPF39, FKBP4, MIF4GD, LIPT2, SLC12A7, HSP90AA1, NMD3, ESYT1, KLC1, ORAI3,
PNPLA8, ENSG00000266969, GNAQ, PITX1, TXNRD1, RNF216, DCP1A, ARL4D, ZFP36L2, VPS36, HOXB4, MIR5696, PCF11, SCYL1, TDRD3, TNNT1, INTS6, H3-3A, AARS2, DDB2, MOB3C, RAI1, BTNL12P, HTR5A, SULF2,
WDR35, CTNNB1, NMNAT1, LOC124904695, MIR6853, PIK3R3, ZBTB7B, RFX3, EPDR1, CZIB, NDEL1, TTC13, LINC00620, AL138762.1, PSRC1, TEX22, IER5, ENSG00000260342, QNG1, PSMF1, POLG, GART, PTRHD1, NLE1, CHRNA10,
LOC100996437, TMSB10, MAU2, KIF9, AGK-DT, CDC42EP4, DRC8, CPTP, PRDX5, AC008406.3, ENSG00000268643, ENSG00000260874, CALM1, MIR4787, RNU1-1, FASTK, THUMPD3-AS1, CSTPP1, MYH9-DT, CSKMT, IAH1, ENSG00000264920, ATAD3A, AL139287.1, CCDC86,
PLSCR4, ERP44, CHMP4A, STMP1, DNAJC25-GNG10, TRIAP1, CTSB, SRRD, ENSG00000257252, ARHGAP4, AC138466.1, ACADM, ENSG00000186854, H1-10, LOC105375888, ENSG00000256500, ARHGEF1, F12, HS2ST1, VPS35, RPS24, BMP8B, AGPAT5, P3H2-AS1, MIR4665,
PEX3, YAP1-DT, TPRN, AL731577.2, NCKAP5-AS2, ARHGEF7, MYL6B-AS1, SF3B2, AL360012.1, RTN4, TMCO1, VAC14, DDX19A, AKIRIN1, PPP1CA, KRCC1, ADAMTS16, USP32, TMEM192, C14orf119, HARS1, SNHG29, IL4I1, DYNLL1, FBXL19-AS1,
AC016405.2, COMMD6, AC020922.3, NDUFAB1, NCDN, SLC11A2, F3, SNHG32, MRPL20-AS1, SMG1P1, KCTD15, DOCK3, AC009118.2, KANSL3, TSC1, GARIN5A, LINC02028, ELAC2, LACC1, ENTPD3-AS1, NEPRO-AS1, SYT5, RAB11A, DMAC2L, AL031848.2,
PCLAF, LONRF1, PARVA, DENND2B, RNY3, SIK2, SPOP, CCAR2, PRICKLE3, TOR1B, POLG-DT, IPO4, LINC01547, PTGES2, EME2, CREBZF, UQCC6, RCN2, PAXBP1, IDH2, DYNC2I1, SLC33A1, ODAD4, ACSF3, EXTL2,
BTBD1, DIP2B, CHSY1, FBXO38, WASH3P, CLEC4OP, RNFT1, TRAF7, TATDN3, ZSCAN9, TARDBP, RPL19, CCDC107, ANAPC5, ADM, UVSSA, LYSMD3, ENSG00000166848, H4C8, ENSG00000213888, NFKBID, SRSF7, CUL9, ZZZ3, ENSG00000281311,
UBL4A, IER3, EDEM1, ENSG00000265257, GLG1, CD70, HMGA1, ACTN1, MCM7, HSPA8, SPRYD3, CBLL1-AS1, MARCHF6-DT, DNM1, SETD1A, POLD1, CDK5RAP1, MAGI3, SPART-AS1, Z97653.1, CDC16, H2BC11, CLHC1, NR3C1, TMED1,
ITPRIP, ENKD1, TMEM250, SNTB2, MIR5087, DAZAP1, ACAP1, ENSG00000245910, PPEF1, RNF169, DALRD3, HIBADH, DDX47, ECI1, MYO9A, AP001160.3, KLHDC2, WDR53, SNORD118, OXLD1, NUCLEOLIN, ENSG00000260924, ADORA2A, CHAC1, LOC107984948,
SCNN1A, TIGAR, MSI1, ENSG00000272172, ENSG00000257839, ITGA5, TIMM13, ENSG00000111850, ARID2, PLPP1, LRRC73, APLP1, PRRC2B, GPT, PCGF6, ANKRD37, KRT86, LINC00471, MIR22HG, AC004156.1, KLHL35, SAMM50, AAAS, PLK3, ENSG00000270299,
LINC03014, WDR25, CARD9, ENSG00000258633, PHC2, ABT1, PORCN-DT, CBLN3, PPCS, LMTK1, DDHD2, CEBPA, KBTBD2, MIR4734, DUSP2, CDK10, TNFAIP2, ACTR8, DDIT4, ID3, HNRNPU, SMG6, RDH10, RBM39, GRPEL2,
PALB2, SLC5A3, SNRNP70, TAF1C, PEDS1, GLRX2, BLM, HEATR5A-DT, CTR9, ENSG00000258653, CARS2, HECTD4, PELI1, RNA5SP283, ENSG00000283515, CCNDBP1, ENSG00000227195, SIL1, PIK3C2A, ENSG00000272562, MRPL58, REXO4, VRK2, ZBTB34, C11orf98,
SCAMP4, MTIF2, PTPRU, ENSG00000233246, ANP32A, MIR25, RPL18, APTX, SEC13, AKR7A2, IGHMBP2, CSNK1E, PIAS1, ZNF239, NFKBIE, JADE2, PCNP, STX18, ENSG00000272752, ENSG00000271099, TSG101, PPP2R3B, ENSG00000224157, EIF1B, TFAP4,
HBP1, ENSG00000259347, MRTFB, MRPL51, TBX6, RAD21, TRIP13, INTS6L-AS1, ARRDC3-AS1, UBL7-DT, MIR4482, ITGB8, PATZ1, SLC61A1, NABP1, LINC00667, SENP1, AC012313.9, B3GALT4, EXTL3-AS1, KCNS2, EXOC7, NALT1, SUFU, NFIC,
PRCC, ALG1, ZNF8, MIR762HG, NME1-NME2, SERGEF, ABHD16A, SH3BP5, MRPL16, DDX31, SLC39A10, CEP85, CMPK1, ENSG00000280186, NAPRT, LTO1, MTSS2, PA2G4, ENSG00000261427, BAHCC1, ENSG00000262304, USP4, RPL3, PSD3, SENP8,
PYGO2, RPS27A, SLC25A45, NAMPT, MIF4GD-DT, AC078846.1, PNMA1, RPL7A, ATP1B3, ATG2A, CDKN2B, ZNF165, GTPBP3, TMEM132D, RER1, ABHD3, AL031665.2, DHFR, RIC8B, WHRN, RIC8A, AC242426.3, MXRA8, SSH2, ENSG00000272645,
TANGO6, MIDEAS-AS1, AC008572.1, DDX51, HOOK1, SP3, POGZ, RTN4IP1, ZNF410, SUMF2, TMEM41A, ALDH1A3, ARHGAP44, FBXL19, RPL11, GRK6, CRBN, OSBPL3, WDR59, MINCR, POLH, MRPS18B, ARRDC2, TRIM52, PRR7,
ENSG00000260657, RPL12, SFPQ, LSM2, RBM15B, VRTN, ACLY, SET, FABP5P3, NR4A1, FPGS, ZSWIM7, CAP1P2, DNAJC11, ADPRS, ARFGAP2, EP300, GTF3C4, RABGGTA, CCT4, DHRS4, PAXIP1, DCLRE1C, XPO1, MACROD1,
SUGCT, AC087623.2, H2BC21, FCHO2, DPCD, WDR87, PACSIN3, AC034102.3, HMG20B, DSP-AS1, SELENOW, SETBP1, LOC105372705, MIR5188, RMRP, JMJD1C-AS1, SEPTIN7P13, PARP3, DDX42, C12orf57, RWDD1, ALG3, ATP6AP1, FLJ30679, FANCA,
ALG2, PSMD3, CDK9, MARCHF3, SDF4, NDUFA2, FRA10AC1, RNF126, G3BP1, ENSG00000227036, NASP, ATP5MK, CBX6, CEP83-DT, PRMT2IP, PIK3CA-DT, TRA2B, RCE1, PHGDH, GGNBP2, PFN1, MYC, SLC27A5, FKBP10, TOMM6,
RAPGEF1, ARL8B, PPP1R13B-DT, PTMS, ENSG00000255236, AP001269.4, NCOA4, PPP1R26, PLAC9, CCND1, NCAPH, ITGAV, GNL1, PITHD1, INSIG1-DT, TACC2, ENSG00000248587, PPCDC, ZNF280D, PIGG, METTL5, AC118553.1, THOC1, PPP4R1, COL5A1,
SERTAD3, PIGS, DYRK1A, ASAP2, CLP1, INTS14, AC135178.4, ZNF644, SNORD49A, CEP57, NOXO1, RELT, LMBR1, RP9, ATG3, RFX8, SLC7A6OS, DVL3, TPBG, TEX261, MRPL14, MYL7, C18orf32, INO80C, DCP2,
POM121, OTULINL, NUP153, DYNC2I2, NOSIP, ZNF320, GADD45A, OXSM, RN7SL20P, ENSG00000264070, ENSG00000247324, SLC27A4, NCOR1, NSD2, SEPTIN2, ING5, KRTCAP2, AC093512.1, MORN1, HNRNPAB, DVL2, ENSG00000233058, SNORD104, PISD, FUT8,
C11orf68, IGF1R, AEN, LINC01703, RNF19A, FZD8, ZNF821, PTGES3L-AARSD1, SLC25A24, CHTF18, NUDC, LYL1, ENSG00000279908, CAPN15, REEP1, AL023806.1, SMPD1, PDE3A, SUCO, DPY19L3-DT, NAA80, MIF, SNHG10, MKI67, MIR106B,
NHERF1, LOC124905258, ENSG00000256966, STAT1, OTULIN-DT, ENSG00000253603, ZIC2, TTC5, COMMD3, ENSG00000203804, SIX5, BCAR3, STAG2, TNPO2, SLC35B2, ZDHHC7, MCCC1, UBE2D3, ENSG00000261459, TUBA4A, TBCK, ENSG00000255254, PIGL, FASN, RPAP1,
SMCHD1, RNU11, HILPDA-AS1, IRF9, USP30, RNF220, SDCBP2, LINC01664, TRIP6, IMPA2, USP21, TTC23, C6orf47, ENSG00000249898, TBCCD1, HIPK2, JUND, VAV3, SEC61A2, SELENOH, ACOT9, PLCB3, HCFC1, GEMIN5, MTG2,
ADAM15, GNE, ENSG00000241990, SECISBP2L, ENSG00000280211, ENSG00000159216, MBD3, ALDH3A1, SLC35G1, NOXA1, AC009133.4, CMBL, ENSG00000260475, SMARCA4, C9orf78, PLXNA4, EGLN3, PHLDA2, EIPR1, AL691432.2, SNX15, LANCL2, C10orf88B, IRF1, CCDC88A,
HIRA, MED13, AC100778.3, SLC9D1, METTL15, HJV, AMBRA1, COX20, NET1, GALNT18, SPHK1, DAB2, PROSER1, ENSG00000240063, LOC105369885, ACSL3, SLC44A1, ENSG00000228624, PPM1M, CEMP1, ENSG00000238058, NDUFA8, STKLD1, NPLOC4, LINC01465,
OPN3, MICALL2, RAP2B, PPFIA3, TFAM, AC138028.4, AC090826.2, MIR31HG, NDUFAF3, VDAC2, RBM15, RASAL2-AS1, RAB41, ZNF511, UBE2T, CCDC88B, SREK1, ESYT2, AL358472.4, FA2H, GOLM2, ZNF775, AP001062.3, CRAT, SYNPO,
CRK, AC133550.3, TSR2, ATP6AP1-DT, EPIST, GPR137, GUSBP1, SLC39A1, SLK, NDUFC2-KCTD14, KLHL24, HLX-AS1, THSD4, AC021087.4, STX16-NPEPL1, SPSB3, RASGEF1B, SAV1, AC145285.3, SLC37A1, NKAP, AC008686.1, FOXF2, SLCO4A1, SNORD59A,
TNS2, LIMCH1, TYMP, ADCK5, COMMD2, ENSG00000279992, CTSA, TWF1, AP2A2, CCNL2, PKN2, DAP3, ESRP2, ENSG00000270705, TPI1, FBXO42, AC010761.6, B4GALT1-AS1, AC134772.1, ENSG00000261717, ATP5PO, PTPN21, ABHD17C, LINC01431, MBD6,
ENSG00000226268, PHTF1, SEC63, HSP90B1, MTHFD1, SHLD2, ANKRD46, RAPGEF3, MYLK, POFUT4, MORF4L2, UPF3A, APPL1, GFUS, VPS28, TMTC1, ZNF331, IDH1-AS1, PRELID3A, UBE2Z, H1-2, ALG13, CCSER2, DBF4B, RPS6KA4,
ANKRD13D, ANO3, FBXO5, POLR2C, ZFHX3, ATF4, UBB, MED23, RNF38, SLC35H1, SSC4D, ELP5, ID1, MGME1, SLC4A7, ARL4C, FAAP100, IDI1, RREB1, SNORD43, PDCD11, NARS2, DHRS4-AS1, ABHD14A-ACY1, TRAF3IP2-AS1,
RBMX, DBNL, SLC3A2, TLE4, RPLP0, MIR6821, VPS25, SOCS6, LDLR, TBC1D9B, ADAP2, MIR4746, EFEMP2, CIDEC, CREG1, CHAMP1, MFSD12, AC009487.3, TARBP1, ARV1, SGMS1, AGBL5, DHX33, ZFYVE27, HEY2,
LSM8, DNAAF9, ZNF622, HACD1, MTERF4, ENSG00000270775, MIDN, AC008115.1, MTG1, MTHFD1L, C15orf40, TEAD3, CBLL1, EIF4G2, TFAP2C, SEC16A, PTTG1IP, TTC31, APLP2, LOC127814295, C9orf40, AC005696.1, KIFAP3, QSOX1, ZBTB14,
ZBTB38, RING1, UBAP2, NT5C, IST1, PUF60, CNTNAP1, MT2A, CDK6, COX5A, TAFAZZIN, MAN1B1, NFIB, SLC66A1, TBC1D12, AVEN, TTF1, KMT2E, ASS1, AC092944.1, ENSG00000256100, INTS1, GUCY1A2, ATP13A4, ENSG00000271380,
LOC101928893, DPY19L3, SMIM10L1, CENPO, STX16, P4HA1, ENSG00000259717, RAB11FIP5, IRAG1-AS1, H1-4, MYADM, ENSG00000229766, ATP1A1, ZFAS1, ENSG00000279491, CCDC47, USP3, KDM5B, AC068724.1, HTRA2, FZD9, ENSG00000262903, PTCD1, CDKL1, ENSG00000279689,
MIR3190, SCRIB, RBFOX2, GORASP1, PPM1L, MAPK8IP1, SELENOOLP, TSEN54, PLD1, PAM16, SNAPC5, INCA1, ESR2, C17orf75, METTL13, DNAJB11, SLC25A36, PPIL6, ANKRD12, H2BC15, AC055811.3, FADS1, TOR1A, ENSG00000259171, YIPF2,
AP001363.2, DARS1-AS1, RPS19, AGK, RAPSN, COX18, TPRA1, MTCH2, MRPL36, ATP6V1A, TJP3, SPRYD7, AC139149.1, PIPOX, CAMSAP2, IL18R1, DHX35, SOCS1, FBL, ZMYND19, ENSG00000231856, RGS10, UTP11, SNORA61, ZNF710,
ALCAM, CMTR1, INO80E, CAMSAP1, AC100835.1, NRF1, PTPRJ, PSMD12, RCC1, ENSG00000181222, MGRN1, TUBGCP2, CYP51A1-AS1, NDUFAF6, SETD2, SDHAF4, SLC35D2, HCP5, UCK1, SNORD48, HSPB1, FOXRED1, SPR, UGDH-AS1, HDAC2,
SRGAP1, MAZ, ENSG00000224579, H2AC12, FUS, PLEKHH3, GATAD2A, EPRS1, AFG3L2, ZDHHC3, PDXK, AC010325.2, TRIM24, PANK3, AC134043.2, STX10, AL590714.1, AC010271.2, ZDHHC6, CLU, TMEM190, LPIN2, H2BC12, LENG9, COX19,
KDM6B, PGAP2, CASK, CAPG, CEP72, LMNA, RAD51, TXN, ZNF581, GPR176-DT, POM121C, COMMD10, ZBTB3, ENSG00000225727, EIF3G, PAQR4, SRRM2, UBN1, AL359397.1, USP42, RPS15, SNORD62A, TRAF4, TMED2, TSKU-AS1,
ENSG00000168852, UTP4, AC027307.1, LOC101928053, VAPA, FAM43A, BOLA1, MIR4515, PICART1, SRPRA, POLD3, DNAAF5, MNAT1, SLC35A5, TRIB1, PVT1, CNOT8, TRIR, SPTAN1, GNAI2, PCBP2, CEBPA-DT, HACL2, SH2B1, SNAP47,
C16orf86, GNAI1, RPL27A, WEE1, DRAM2, GNB1-DT, EMC2, CALR3, C9orf43, TTC17, CAPNS1, GPS2, AC105935.1, APBA3, MISFA, KRT8P12, MRM3, ZBTB9, POLE3, CYP1B1, TAF9, ADRM1, ACACA, CCDC125, USP3-AS1,
NDST2, GNB1, ENSG00000279584, ENSG00000148362, LCN12, RAD1, AC132872.1, AP000769.2, RNF141, SVIL, RPL15, AC106028.2, PAQR3, AC002310.4, DEK, ENSG00000230832, KAZALD1, KLF10, AC078802.1, N4BP2, ENSG00000240429, HIPK1, TMEM203, SELENOF, EFHC1,
CIPC, NORAD, IARS1, PKP4, ZMYND12, CPSF7, PPP6R3, GPR137C, PPP1R13B, NUP50-DT, LOC124904890, NAA38, UEVLD, FASTKD3, DHCR24, VPS18, NRSN2-AS1, THOC6, GPX4, ERBIN, TENT2, NPM1, RNVU1-6, WBP2, FAM120A,
AC009487.1, MAFG, MVK, ENSG00000238123, DARS1, NOL3, LRRC59, ZNF696, RASAL2, ENSG00000263293, SFXN5, PORCN, ROMO1, ATG16L2, RHBDF2, EIF1, AC010973.2, METRNL, LINC00886, FLNA, MRPS25, MSL2, SOBP, WNT5A-AS1, DDN,
TRAPPC3, NAMPT-AS1, KLHL27, RNF145, MAN2A2, DRG1, ENSG00000247317, MIR616, MMP24OS, SYCE2, ANKIB1, MTCH1, THAP7, ACOT7, SNORA73B, NUDT1, ENSG00000228323, BAG3, SLITRK5, USF2, ZXDC, PLPP5, LIMD1, FARP1, ENO3,
CD320, PCID2, INTS6-AS1, MRPS6, CAMK2D, NDOR1, LRP2BP, PEX39, IFI30, ENSG00000239881, ASXL1, TCEA1, ENG, EIF4A2, RIMKLB, YTHDC1, SEMA4C, BRD3OS, CACYBP, POLR3B, GTF2F2, RAN, MHENCR, ATP11C, MRI1,
FBH1, CTH, BAZ1A-AS1, PRKAR2A-AS1, ENSG00000198211, MIER1, RABL6, MAP3K7, TTLL11, TUBGCP4, TJP2, LONRF3, CBX3P2, TMEM147, CHD2, EEF2K, HARS2, ILF3, ENSG00000273154, MAP2K2, ZNF8-ERVK3-1, ANKS6, MRPL57, PSME4, FAM78A,
SLC16A6, AL513211.1, ENSG00000274760, MUS81, SDHAF2, AC013724.1, ZHX1, RAB40C, EZR, PPP2R5B, CKB, COPS6, MVB12A, ABCC10, ICMT-DT, HOXB6, PPP2CB, AC009065.7, SNORA7A, STARD9, SMURF2, AC079313.2, LINC02980, EPC1-AS1, LRRC47

Factor: DDX5 (DEAD-box helicase 5)
